Curated Gene Ontology annotations of one organism
Evidence codes: IDA direct assay

adhesion receptor-mediated virion attachment to host cell (biological process, GO:0098671)
- 38 (Receptor-recognizing protein gp38): involved in, IDA PMID:1829115

Organism: Enterobacteria phage Ox2
